Gene set: organism pathogen response variant WBPhenotype:0001012
Species: Caenorhabditis elegans
Database: WormEnrichr library Phenotypes WormBase 2018
Set type: genes associated with a phenotype

Genes (49):
ilys-3 vit-4 vit-5 elt-3 bus-12 vit-6 bus-17 elt-2 sek-1 unc-78 R13H8.3 lys-7 tol-1 srf-3 daf-16 bus-4 bus-8 bus-2 clec-17 hsp-90 rack-1 skpo-1 smg-2 hsp-16.1 vit-3
srf-10 hsp-16.20 xbp-1 Y41C4A.32 gly-13 hsp-16.11 bus-8A npr-1 hsp-16.21 tir-1 ced-1 plc-3 clec-86 pkc-3 pmk-1 C47E8.11 bli-3 R13H8.5 glp-1 nsy-1 clec-60 alh-10 duox-2 ist-1
